Organism: Homo sapiens
Source: DIANA-TarBase v9

Targets supported by HITS-CLIP (3):
CNOT1, G3BP2, H3-3B

microRNA: hsa-miR-610
